GO term: cone matrix sheath
Species: Rattus norvegicus
Database: Gene Ontology annotations
Description: A biochemically and structurally distinct domain of the retinal interphotoreceptor matrix that is specifically associated with cone photoreceptor cell inner and outer segments.
Identifier: GO:0090658
Parent terms: is a cellular anatomical structure; part of interphotoreceptor matrix
Aspect: cellular component
Evidence codes: IBA biological aspect of ancestor; ISO sequence orthology

Genes annotated directly (1):
- Rbp3 (retinol binding protein 3): is active in, IBA | located in, ISO
